# U138MG

Organism: Homo sapiens
Source: Harmonizome dataset CCLE Cell Line Gene Expression Profiles
Set type: cell line
Association: gene-cell line associations by differential expression of gene across cell lines
Measurement: gene expression by microarray

Human glioblastoma cell line; established from a 47 years old human male. (BRENDA Tissue and Enzyme Source Ontology, BTO_0002127)

High expression (267):
COPS8, NUMB, LOC100131691, STEAP3, ACO1, PDAP1, AHNAK, SNX21, RABGEF1, SOCS5, PARP3, FBXO36, SSMEM1, METRNL, SLC35E4, CLMP, ARHGAP22, DLGAP4, C22orf23, HMCN2, CPEB2, TNFSF12, LNX1, ADTRP, ANTXR2,
SLC2A4RG, NTNG1, VAMP4, MAP4K4, SH3BGRL3, RIN1, TSPAN5, ZHX3, NFASC, NTAN1, RPTOR, DOK5, DSEL, CNGA3, LOC100286925, ELFN1, NCAM1, MAP3K3, C11orf68, ANPEP, KCNMA1, FAM161B, PCOLCE, CEP250, LOC100506731,
C3orf18, PDGFRA, ZNF329, ZFYVE1, PSD3, RNH1, SYNC, ARHGEF40, ATL3, SEMA4F, KLF6, SPTLC3, ABCC9, EFL1, ADCY8, ITGA10, TTPAL, COPZ2, PRKCA, XYLT1, ZNF846, ABL1, CAMK2D, LRRN4CL, MAP3K20,
SNAPC2, PCDHGB7, EBF2, ANGPTL2, NPTX1, DDB2, SBF2, IFFO1, LNPK, RSPO2, LPP-AS2, BMPER, COPRS, TMEM158, SCG5, WSB2, GABRB1, FBXO22, BNC2, MAP4, NTRK3, ARHGAP24, SHISAL1, ZSCAN30, B4GALT2,
LMNA, SERTAD2, CSPG4, ACVR1, MCFD2, MIR23AHG, RAB11FIP5, PRR11, GRIN2A, COLEC12, PLPP3, ZNF23, PRELID3A, LOC100507283, MTCL2, ELK3, ADAMTSL1, FBN1, LAMA2, IL17RC, MGC45800, VEPH1, HAS2, PCDHB16, VTI1B,
TUBG2, POGLUT3, KIAA1549L, CLEC3B, IMPACT, ITGB1BP1, CYB5R3, KIF13A, LOXL1, HECW2, LMLN, CYP27C1, MEOX2, SORBS3, MGC24103, PKIG, GEM, TAF6, TMEM132B, ATP2B4, TPD52L2, PCNX4, SOCS3, JUN, BPNT2,
RPS6KA2, SPSB1, NPR2, ZNF583, C1GALT1, PRRX1, LRP1, HSPB7, NRIP3, NR1D2, CYS1, LRRC15, TTTY10, CHMP2A, LOC100505685, PPP1R15A, RHOC, HSPB6, TGFBR3, LDB2, BNIP3L, PIGT, RAB22A, ALK, KCTD18,
RBPJ, KCNB1, RNF114, MPP4, LOC100506718, DORIP1, SLC35A5, ZNF446, ITPRIP, DYRK3, ASB1, SH3D19, ROS1, MVP, CC2D2A, PRKACA, AOX1, KIF1B, SDC2, FITM2, MRGBP, LTBP1, ZNF311, CDR2L, CHRDL1,
PLXNA4, KLHL21, TMEM120A, C1QTNF2, KIF3B, PTPN14, CALU, HTR2A, MAGI2-AS3, MAMSTR, WDFY1, PNMA1, FBXL9P, TBC1D5, C19orf12, AK1, FAM114A1, GNAI2, ADD1, BBS5, OGFOD3, UBE2Z, CAPN5, SNTB2, MSANTD2,
PHPT1, ARL2, CDH13, DOCK7, FSCN1, TCF7, BIRC5, CLGN, SERPINB7, SYNDIG1, SNHG11, E2F7, NRN1, NR1D1, ARC, SERINC3, SPAG9, ZCWPW2, CIART, FLRT2, DNER, MYO9A, EPHA5, ZBTB45, FN3KRP,
LRFN5, UBC, APPL2, PPP2R5B, CXCL3, RNF24, ADAM21, VSTM4, GLYATL2, CTSL, CCDC92, ANXA5, CZIB, RGMB, ZNF395, SNX9, PAQR5

Low expression (550):
XIAP, PTPN4, MRPL45, FIGNL1, ARL10, GOPC, RRP1B, TMCO6, CACNA1E, IGLV6-57, FBXO27, HCN3, MIR3936HG, LTF, MYH1, SYNGR2, SPRR2C, LYL1, COX7C, SMPX, LMX1A, TIPE2, LOC100506071, PFKFB2, LINC00317,
LINC00309, QRICH2, PSMD5, RASGRP4, FOXP4, CNTN2, KRTAP3-1, STAC2, GOLGA7B, DMRT2, ZNF300P1, NCF2, EML2, EXOC6, KLRD1, ATP1B2, CYP2A13, ZDHHC12, IL17C, TMEM212, CACNA1B, ATP11A, CEACAM21, MAP3K1, STAG2,
TAS2R40, BEST1, LOC441204, SLC25A35, PDZD4, IRF5, SOX17, CLIC5, SLC1A2, LOC100505853, POC5, SPHAR, C2orf72, KGD4, HSH2D, MOAP1, RAB4A, LINC00528, UNC5C, FGF10, XPNPEP2, SPATA32, CNNM1, LIMD2, ZDHHC19,
SOSTDC1, FOLR2, OGDHL, CHD5, TMEM266, NSUN5, CDKL2, RSPO4, JPH4, SCNN1A, KIF19, KCNK15, CFAP276, GPBP1, CLEC4M, PPP1R16B, GFM2, ADAMTS9-AS2, NOVA2, KLRB1, TMEM132E, STAR, DCANP1, SLX9, CD1A,
FAM217A, KLHL1, MEIOB, MDFI, PIK3CD-AS1, CLEC4GP1, PPWD1, KLHL9, S100A9, KLF15, YBX2, LOC100287576, NDUFB1, MRS2, PNPLA7, ECEL1, PRR29, MSH3, SULT1C4, WNK3, LYSET, ZNF503-AS1, SPOCK2, CD3D, HMGCR,
PTCHD1, GAL3ST4, TRAV9-2, DHDH, EMID1, CD6, PRSS30P, DEFB118, SCN2B, GTSF1L, CD1B, RELN, BEAN1, ERICH4, KCNQ4, TRIL, OVGP1, TRPV2, TMEM176B, LYLDT1, BICDL1, LOC100130502, SPTBN2, LTBP4, ANKRD24,
SIGLEC10, B4GALNT3, TRBV7-3, IGKC, PEG3-AS1, TMEM40, STRA6, LOC100506319, MIEN1, IRAK3, TMEM88, LAMA3, LINC00612, GARIN5A, NRXN1, IGF2-AS, PRSS55, HNF1B, SLC25A47, AP1G2, ZBTB33, MTREX, IFNA6, ZNF195, PTPRN,
LOC100130111, STRBP, ZMYM2, SPX, S1PR4, SLC2A9, EPN3, PTPN5, ATP5MC3, KCNC1, SLC29A3, DHCR7, MS4A12, GLRX5, RAI1, HAAO, LOC100132356, MRGPRX4, CDK7, PADI1, GLP1R, LOC100506406, CNGA4, IGFL1, ATP5MJ,
BTG2, KRT4, KRT40, FOCAD, PCDH12, GSKIP, RASSF7, CATSPERZ, CSNK1A1P1, UNC13A, IFT74, MCCC2, PAK3, SIGLEC1, RPS6KA5, RASGEF1A, LOC388882, RPS6KL1, LINC01554, DDX49, SETD3, OR2J3, BPIFC, DNM1P46, TEFM,
CLDN7, HOXA7, ZC2HC1C, CAAP1, DNAJC7, C5orf63, CYB5A, MIPOL1, AADAC, DDX24, ADARB2, GPX2, GPR132, GABRB3, PAPOLB, CD1E, CRTC1, JMJD8, KASH5, ALAS2, SRPK3, DCT, MELTF, IL3RA, PRKAR1B,
EFNA2, TSHZ2, OLFM2, HPSE2, IVL, LOC100506271, KRT81, PRL, ADGRG5, ACADS, SLC46A1, GPR45, CPA5, CHFR, PI15, GARNL3, RAB11FIP1, LOC339352, SYT2, CGA, PEG3, PLSCR2, ST6GALNAC1, CHRNB2, CACNG2,
SLC45A4, PTCRA, SLC2A8, FAM53A, TP53AIP1, CD53, CR2, RPS6KA1, SIGLEC7, BCL7A, BMF, ZNF169, WNT11, AKAP6, EPB41, TMEM167A, OSBPL9, TMEM86A, FCMR, CAMK2A, PTPRU, RNF17, SCN5A, ISLR, CLMN,
PIK3C2B, TRAJ28, LOC574538, TBC1D22B, TDRD10, RPP25L, RASGRP2, ADARB2-AS1, PTER, SLC15A2, SYN2, GLRA1, MESP2, ACRV1, VENTX, SPTB, SLC35F1, ENOSF1, HOXB9, NPR1, TFAP4, TRIM42, DTX2P1-UPK3BP1-PMS2P11, CREG1, LOC283588,
LOC100130872, RIOX1, KLK2, CSPG5, TYMP, SERPINA2, MYRFL, CASP10, LINC01555, ANKRD7, BDP1, RGS18, LOC401134, INHBB, SDS, GML, SNORC, LENG9, NANOS3, TULP1, SLC22A24, TECTB, SPI1, TMEM216, TTN,
CACNG4, ADH6, CLUHP3, LOC100507616, LOC100049716, DNAH3, GPR37L1, CCSER1, RYR1, OR3A3, HUNK, CERT1, MYO3A, INHA, CHP2, TEC, CNNM3, TNFSF9, RBMY3AP, TAF9, TRAV8-6, ADRA1A, MYO18B, ZNF704, IL36RN,
SBK1, BEND4, P2RY13, PLEK, GALNT9, TGIF2, RPL39L, OPALIN, LOC100505711, ZNF483, LIPE, ASCL1, TMOD1, PRCD, FGF17, NSG1, CST13P, DNAJA2, VGLL1, CDX1, F7, GRP, CLEC10A, MYLK3, CHDH,
MYORG, LOC100506286, SALL2, CATSPER3, AIF1, NMNAT3, HHLA2, SLA2, SLC39A4, LOC284395, PNPLA4, BRINP2, ADRA1B, CD28, PPP4R3A, SLC13A5, CELF5, CFP, KLHDC3, ADAM29, RASD1, COX7B2, TIGD3, CHRM4, LEP,
BTF3, SPEM1, PRODH, FLJ13224, PDE1B, PLAA, RIIAD1, LRFN1, LOC400620, MCTP2, SPAG6, SCD, MAPK15, FMO1, CBLN2, ADGRF2P, INE1, TRAV40, FAM81A, LRRC56, GYPB, CRB1, ABI3, TKTL1, LMO1,
SNCAIP, SYN1, SMR3B, WDR81, DGCR5, GRIP2, ZBTB32, C19orf25, CLVS2, EMX1, EYA2, LOC100507384, ZBTB7C, BDH1, TCF24, FSIP2, UGT3A1, IGHV3-7, TBL1Y, TAS2R4, RPS20, CTSW, ARHGEF19, LNX2, CDX4,
VRK2, CHCHD10, ARHGEF15, CCNK, SP6, KLHDC8A, CLEC3A, TP63, KCNE3, GHRL, PIK3IP1, NHEG1, PRG3, GATM, EIF4EBP2, ROR2, COX14, ARMC2, MGC15705, CD209, LYN, FBXL21P, RANBP2, TPD52, SACK1A,
MPPED2, MRPS27, ZNF257, PNLIPRP3, LINC01618, CYP4Z2P, GAS7, NIPSNAP1, CEACAM3, LINC00301, LOC113230, PRAG1, JARID2-AS1, MLANA, SGCZ, RHBDF2, TSACC, NME9, EPOP, IL27RA, OOSP2, JMJD1C, CDSN, LMNTD2, HS3ST2,
CYP46A1, ZNF33B, NPM2, GNAO1, PRXL2A, HCN1, SERPINA7, SNORA74A, MYCL, ASIC2, ACTN2, FAM3D, NKRF, CCDC70, HOXA3, BEND7, STMN2, HDHD3, LOC284379, SRD5A2, DMRTA2, LINC00307, TRBC2, NEU4, TUBB4A
